OXT
Homo sapiens, Harmonizome dataset Pathway Commons Protein-Protein Interactions

oxytocin/neurophysin I prepropeptide. This gene encodes a precursor protein that is processed to produce oxytocin and neurophysin I. Oxytocin is a posterior pituitary hormone which is synthesized as an inactive precursor in the hypothalamus along with its carrier protein neurophysin I. Together with neurophysin, it is packaged into neurosecretory vesicles and transported axonally to the nerve endings in the neurohypophysis, where it is either stored or secreted into the bloodstream. The precursor seems to be activated while it is being transported along the axon to the posterior pituitary. This hormone contracts smooth muscle during parturition and lactation. It is also involved in cognition, tolerance, adaptation and complex sexual and maternal behaviour, as well as in the regulation of water excretion and cardiovascular functions. [provided by RefSeq, Dec 2013] (NCBI Entrez Gene Database, 5020)

Link: http://www.ncbi.nlm.nih.gov/gene/5020
Set type: interacting protein
Association: protein-protein associations from low-throughput or high-throughput protein-protein interaction data
Measurement: association by data aggregation

Genes (11):
- ESR2 (estrogen receptor 2)
- KMT2A (lysine methyltransferase 2A)
- NCK1 (NCK adaptor protein 1)
- OXTR (oxytocin receptor)
- PREP (prolyl endopeptidase)
- PREPL (prolyl endopeptidase like)
- SEC11A (SEC11 homolog A, signal peptidase complex subunit)
- SEC11C (SEC11 homolog C, signal peptidase complex subunit)
- SPCS2 (signal peptidase complex subunit 2)
- SPCS3 (signal peptidase complex subunit 3)
- TXNDC17 (thioredoxin domain containing 17)
